microRNA set: GO0004672 protein kinase activity
Species: Rattus norvegicus
Database: miEAA, miRWalk GO mature

microRNAs (13):
rno-miR-130a-3p, rno-miR-134-5p, rno-miR-15a-5p, rno-miR-16-5p, rno-miR-24-3p, rno-miR-290, rno-miR-30a-5p, rno-miR-30b-5p, rno-miR-30c-5p, rno-miR-30e-5p, rno-miR-322-5p, rno-miR-375-3p, rno-miR-382-5p
